Gene list: H3K79me2_MEL cell line_mm9_1 (part 3 of 3)
Species: Mus musculus (genes given as human orthologs)
Database: Harmonizome dataset ENCODE Histone Modification Site Profiles
Set type: histone modification site profile
Association: gene-histone modification site profile associations by modification of histone near gene in cell line
Measurement: histone DNA-binding by ChIP-seq

Genes, continued:
REPS1, RER1, RERE, RESF1, REST, RETREG2, RETREG3, RETSAT, REV1, REV3L, REX1BD, REXO2, REXO4, RFC1, RFC3, RFC4, RFC5, RFESD, RFFL, RFK, RFLNB, RFNG, RFT1, RFWD3, RFX1,
RFX2, RFX3, RFX5, RFX7, RFXANK, RFXAP, RGL2, RGP1, RGS1, RGS10, RGS12, RGS14, RGS18, RGS19, RGS9BP, RHAG, RHBDD1, RHBDD2, RHBDD3, RHBDF1, RHD, RHNO1, RHOA, RHOBTB2, RHOQ,
RHOT2, RIC1, RIC8A, RIC8B, RIF1, RILPL1, RILPL2, RIMBP3, RIMOC1, RING1, RINT1, RIOK1, RIOK2, RIOX1, RIOX2, RIPK1, RIPK2, RIPOR1, RIT1, RITA1, RLIG1, RLIM, RMC1, RMDN1, RMDN3,
RMI1, RMND1, RMND5A, RMND5B, RMP64, RMRP, RNASE6, RNASEH1, RNASEH2A, RNASEH2B, RNASEH2C, RNASEK, RNF103, RNF11, RNF111, RNF114, RNF115, RNF121, RNF123, RNF126, RNF13, RNF130, RNF135, RNF138, RNF139,
RNF14, RNF141, RNF145, RNF146, RNF149, RNF151, RNF157, RNF166, RNF167, RNF168, RNF169, RNF17, RNF170, RNF181, RNF185, RNF187, RNF19A, RNF19B, RNF2, RNF20, RNF208, RNF214, RNF215, RNF24, RNF25,
RNF31, RNF34, RNF38, RNF40, RNF41, RNF43, RNF44, RNF5, RNF6, RNF7, RNF8, RNFT1, RNFT2, RNGTT, RNH1, RNMT, RNPC3, RNPEP, RNPEPL1, RNPS1, RNU12, RO60, ROCK1, ROCK2, ROM1,
ROMO1, ROPN1L, RP2, RP9, RPA1, RPA2, RPA3, RPAIN, RPAP1, RPAP2, RPAP3, RPE, RPF1, RPF2, RPIA, RPL10, RPL10A, RPL11, RPL12, RPL13, RPL13A, RPL14, RPL15, RPL17, RPL18,
RPL18A, RPL19, RPL21, RPL22, RPL22L1, RPL23, RPL24, RPL26, RPL27, RPL27A, RPL28, RPL29, RPL3, RPL30, RPL31, RPL32, RPL34, RPL35, RPL35A, RPL36, RPL36AL, RPL37, RPL37A, RPL38, RPL39,
RPL4, RPL41, RPL5, RPL7, RPL7A, RPL7L1, RPL8, RPL9, RPLP0, RPLP1, RPLP2, RPN1, RPN2, RPP14, RPP21, RPP25L, RPP30, RPP38, RPPH1, RPRD1A, RPRD1B, RPRD2, RPS11, RPS12, RPS13,
RPS14, RPS15, RPS15A, RPS16, RPS17, RPS18, RPS19, RPS19BP1, RPS2, RPS20, RPS21, RPS23, RPS25, RPS26, RPS27, RPS27A, RPS27L, RPS28, RPS29, RPS3A, RPS4X, RPS5, RPS6, RPS6KA2, RPS6KA3,
RPS6KA4, RPS6KB1, RPS6KB2, RPS6KC1, RPS8, RPS9, RPSA, RPTOR, RPUSD1, RPUSD2, RPUSD3, RPUSD4, RRAGA, RRAGC, RRM1, RRM2, RRM2B, RRN3, RRP12, RRP15, RRP36, RRP7A, RRP8, RRS1, RSAD1,
RSBN1, RSF1, RSL1D1, RSL24D1, RSPRY1, RSRC1, RSRC2, RSU1, RTCA, RTCB, RTEL1, RTF1, RTF2, RTKN, RTN3, RTN4, RTN4IP1, RTRAF, RTTN, RUFY1, RUFY2, RUMY1, RUNDC1, RUNX1, RUSF1,
RUVBL1, RUVBL2, RWDD1, RWDD2A, RWDD2B, RWDD3, RWDD4, RXRA, RXRB, RXYLT1, RYBP, RYK, S100PBP, SAAL1, SAC3D1, SACK1D, SACK1E, SACK1G, SACM1L, SAE1, SAMD1, SAMD14, SAMD4B, SAMD8, SAMD9L,
SAMHD1, SAMM50, SAMSN1, SAMTOR, SANBR, SAP130, SAP18, SAP30, SAP30BP, SAP30L, SAPCD1, SAPCD2, SAR1A, SAR1B, SARAF, SARNP, SARS2, SART1, SART3, SASS6, SAT1, SAV1, SAXO2, SAXO6, SAYSD1,
SBDS, SBF1, SBK1, SBNO1, SC5D, SCAF1, SCAF11, SCAF4, SCAF8, SCAI, SCAMP2, SCAMP3, SCAMP4, SCAND1, SCAP, SCAPER, SCARB1, SCARB2, SCARNA10, SCARNA13, SCARNA17, SCARNA2, SCCPDH, SCFD1, SCFD2,
SCLT1, SCLY, SCMH1, SCNM1, SCO1, SCO2, SCP2, SCRIB, SCRN2, SCRN3, SCX, SCYL1, SCYL2, SCYL3, SDAD1, SDC1, SDCBP, SDCCAG8, SDE2, SDF2, SDF2L1, SDF4, SDHA, SDHAF1, SDHAF2,
SDHAF3, SDHAF4, SDHB, SDHC, SDHD, SEC11A, SEC11C, SEC13, SEC14L1, SEC16A, SEC22A, SEC22B, SEC23B, SEC24A, SEC24B, SEC24C, SEC31A, SEC61A1, SEC61A2, SEC61B, SEC61G, SEC62, SECISBP2, SECISBP2L, SEH1L,
SEL1L, SELENOF, SELENOH, SELENOK, SELENOO, SELENOS, SELENOT, SELENOW, SELPLG, SEM1, SEMA4B, SEMA4C, SEMA4D, SEMA6B, SENP1, SENP2, SENP3, SENP5, SENP6, SENP7, SENP8, SEPHS1, SEPHS2, SEPSECS, SEPTIN1,
SEPTIN11, SEPTIN2, SEPTIN5, SEPTIN6, SEPTIN7, SERAC1, SERBP1, SERF1A, SERF2, SERGEF, SERHL, SERINC1, SERINC3, SERINC4, SERINC5, SERP1, SERPINB6, SERPINI1, SERTAD1, SERTAD2, SESN1, SET, SETD1A, SETD2, SETD3,
SETD4, SETD5, SETD6, SETD7, SETDB1, SETDB2, SETX, SF1, SF3A2, SF3A3, SF3B1, SF3B2, SF3B3, SF3B4, SF3B5, SF3B6, SFMBT1, SFR1, SFSWAP, SFT2D1, SFT2D2, SFT2D3, SFXN2, SFXN5, SGF29,
SGK3, SGMS1, SGO1, SGPL1, SGPP1, SGSM2, SGSM3, SGTA, SGTB, SH2B1, SH2B3, SH3BGRL, SH3BGRL3, SH3BP1, SH3BP2, SH3BP5L, SH3GLB1, SH3GLB2, SH3KBP1, SH3PXD2B, SH3RF1, SH3TC2, SH3YL1, SHANK3, SHARPIN,
SHB, SHC1, SHCBP1, SHCBP1L, SHF, SHISA5, SHKBP1, SHLD2, SHMT1, SHOC2, SHOX2, SHQ1, SIAH1, SIAH2, SIDT2, SIGLEC5, SIGMAR1, SIK1, SIK2, SIK3, SIKE1, SIL1, SIMC1, SIN3A, SIN3B,
SINHCAF, SIPA1L1, SIPA1L3, SIRAL1, SIRAL2, SIRT1, SIRT2, SIRT3, SIRT6, SIRT7, SIX2, SIX5, SKA1, SKA2, SKA3, SKAP2, SKIC2, SKIC3, SKIC8, SKIDA1, SKIL, SKP2, SLAIN2, SLBP, SLC10A3,
SLC10A7, SLC12A2, SLC12A4, SLC12A6, SLC12A7, SLC16A1, SLC16A10, SLC16A13, SLC17A5, SLC17A9, SLC18A1, SLC19A2, SLC1A4, SLC20A1, SLC20A2, SLC22A15, SLC22A23, SLC22A4, SLC22A5, SLC23A2, SLC25A1, SLC25A10, SLC25A11, SLC25A13, SLC25A15,
SLC25A16, SLC25A17, SLC25A19, SLC25A2, SLC25A20, SLC25A21, SLC25A22, SLC25A23, SLC25A24, SLC25A25, SLC25A26, SLC25A28, SLC25A29, SLC25A3, SLC25A30, SLC25A32, SLC25A36, SLC25A38, SLC25A39, SLC25A4, SLC25A40, SLC25A42, SLC25A43, SLC25A44, SLC25A45,
SLC25A46, SLC25A5, SLC25A51, SLC25A53, SLC26A1, SLC26A2, SLC29A3, SLC2A3, SLC2A8, SLC30A10, SLC30A5, SLC30A6, SLC30A7, SLC30A9, SLC31A1, SLC33A1, SLC35A1, SLC35A2, SLC35A3, SLC35A4, SLC35A5, SLC35B1, SLC35B2, SLC35B3, SLC35B4,
SLC35D1, SLC35D2, SLC35D4, SLC35E1, SLC35E2A, SLC35E3, SLC35E4, SLC35F5, SLC35F6, SLC35G1, SLC35H1, SLC36A1, SLC37A1, SLC37A3, SLC37A4, SLC38A12, SLC38A6, SLC38A7, SLC38A9, SLC39A1, SLC39A10, SLC39A11, SLC39A13, SLC39A14, SLC39A6,
SLC39A7, SLC39A8, SLC39A9, SLC3A2, SLC40A1, SLC41A1, SLC43A2, SLC43A3, SLC44A1, SLC44A2, SLC45A3, SLC45A4, SLC49A4, SLC4A1AP, SLC4A2, SLC4A7, SLC51A, SLC52A2, SLC5A3, SLC5A6, SLC61A1, SLC66A1, SLC66A2, SLC6A6, SLC6A9,
SLC71A1, SLC71A2, SLC75A1, SLC7A11, SLC7A5, SLC7A6, SLC7A6OS, SLC7A7, SLC9A5, SLC9A6, SLC9A8, SLC9A9, SLC9D1, SLCO3A1, SLF1, SLF2, SLFN13, SLK, SLMAP, SLTM, SLU7, SLX1B, SLX4, SLX4IP, SLX9,
SMAD2, SMAD3, SMAD4, SMAD5, SMAD7, SMAP1, SMAP2, SMARCA5, SMARCAD1, SMARCAL1, SMARCB1, SMARCC2, SMARCD1, SMARCD2, SMARCE1, SMC2, SMC3, SMC4, SMC5, SMC6, SMCHD1, SMDT1, SMG1, SMG5, SMG6,
SMG7, SMG8, SMG9, SMIM1, SMIM11, SMIM12, SMIM13, SMIM14, SMIM15, SMIM18, SMIM19, SMIM20, SMIM3, SMIM7, SMIM8, SMNDC1, SMO, SMOC1, SMPD4, SMS, SMTN, SMU1, SMUG1, SMURF2, SMYD2,
SMYD3, SMYD4, SMYD5, SNAP23, SNAP29, SNAP47, SNAPC1, SNAPC2, SNAPC3, SNAPC4, SNAPC5, SNAPIN, SNCA, SND1, SNF8, SNHG1, SNHG12, SNHG3, SNHG4, SNHG5, SNHG6, SNHG7, SNHG8, SNHG9, SNIP1,
SNORA15, SNORA16A, SNORA17A, SNORA17B, SNORA19, SNORA20, SNORA21, SNORA23, SNORA24, SNORA26, SNORA28, SNORA2B, SNORA2C, SNORA31, SNORA33, SNORA3A, SNORA44, SNORA52, SNORA61, SNORA62, SNORA64, SNORA65, SNORA68, SNORA69, SNORA70,
SNORA74A, SNORA78, SNORA7A, SNORA81, SNORD100, SNORD104, SNORD110, SNORD111, SNORD12, SNORD15A, SNORD15B, SNORD19, SNORD1A, SNORD1B, SNORD1C, SNORD2, SNORD22, SNORD32A, SNORD33, SNORD34, SNORD35A, SNORD35B, SNORD37, SNORD38A, SNORD42A,
SNORD43, SNORD45B, SNORD45C, SNORD47, SNORD49A, SNORD49B, SNORD4A, SNORD52, SNORD53, SNORD55, SNORD57, SNORD58B, SNORD61, SNORD65, SNORD66, SNORD68, SNORD69, SNORD7, SNORD70, SNORD72, SNORD73B, SNORD82, SNORD87, SNORD91A, SNORD92,
SNORD93, SNORD95, SNORD96A, SNORD99, SNRK, SNRNP200, SNRNP25, SNRNP27, SNRNP35, SNRNP40, SNRNP48, SNRNP70, SNRPA1, SNRPB, SNRPB2, SNRPC, SNRPD2, SNRPD3, SNRPE, SNRPF, SNRPG, SNTB2, SNU13, SNUPN, SNW1,
SNX1, SNX11, SNX12, SNX13, SNX14, SNX16, SNX17, SNX18, SNX19, SNX2, SNX20, SNX27, SNX3, SNX30, SNX32, SNX33, SNX4, SNX5, SNX6, SNX8, SNX9, SOAT2, SOCS2, SOCS3, SOCS4,
SOCS5, SOCS6, SOCS7, SOD1, SOD2, SON, SORD, SORT1, SOS1, SOS2, SOX12, SP1, SP2, SP3, SP4, SPAG4, SPAG5, SPAG7, SPAG9, SPART, SPAST, SPATA1, SPATA17, SPATA2, SPATA24,
SPATA33, SPATS2, SPC25, SPCS1, SPCS2, SPCS3, SPDL1, SPECC1L, SPEN, SPG11, SPG21, SPG7, SPHK2, SPI1, SPICE1, SPIDR, SPIN1, SPINDOC, SPINT2, SPIRE1, SPMIP4, SPNS1, SPOPL, SPOUT1, SPPL2A,
SPPL2B, SPPL3, SPR, SPRED1, SPRING1, SPRTN, SPRY4, SPRYD3, SPRYD4, SPRYD7, SPSB2, SPSB3, SPTA1, SPTAN1, SPTB, SPTBN4, SPTLC2, SPTSSA, SPTY2D1, SQLE, SQSTM1, SRA1, SRBD1, SRD5A1, SRD5A3,
SREBF2, SREK1, SREK1IP1, SRF, SRFBP1, SRGAP2, SRGN, SRM, SRP14, SRP19, SRP68, SRP72, SRP9, SRPK1, SRPK2, SRPRA, SRPRB, SRR, SRRD, SRRM1, SRSF1, SRSF10, SRSF11, SRSF2, SRSF3,
SRSF4, SRSF5, SRSF6, SRSF7, SRXN1, SS18, SS18L1, SS18L2, SSB, SSBP1, SSBP2, SSBP3, SSBP4, SSH1, SSH2, SSMEM1, SSR1, SSR2, SSR3, SSR4, SSRP1, SSU72, ST13, ST3GAL1, ST3GAL2,
ST3GAL3, ST6GALNAC3, ST6GALNAC4, ST7, ST7L, STAG1, STAG2, STAM, STAM2, STAMBP, STARD3NL, STARD4, STARD6, STARD7, STAT1, STAT3, STAT6, STAU2, STC2, STEEP1, STIL, STIM1, STIM2, STIMATE, STIP1,
STK10, STK11, STK11IP, STK16, STK17B, STK24, STK25, STK3, STK32C, STK35, STK36, STK38, STK38L, STK40, STKLD1, STMN1, STOML2, STRA13, STRADB, STRAP, STRIP1, STRN, STRN3, STT3A, STT3B,
STUB1, STX11, STX12, STX16, STX17, STX18, STX1A, STX2, STX4, STX5, STX6, STX7, STX8, STXBP1, STXBP2, STXBP3, STXBP4, STXBP5, STYX, STYXL1, SUB1, SUCLA2, SUCLG1, SUCLG2, SUCO,
SUDS3, SUFU, SUGCT, SUGP1, SUGP2, SUGT1, SUMF1, SUMF2, SUMO1, SUMO2, SUMO3, SUN1, SUN2, SUPT16H, SUPT3H, SUPT4H1, SUPT5H, SUPT6H, SUPT7L, SUPV3L1, SURF1, SURF2, SURF4, SURF6, SUV39H1,
SUV39H2, SUZ12, SVBP, SWAP70, SWI5, SWSAP1, SWT1, SYAP1, SYCE2, SYDE2, SYF2, SYMPK, SYNCRIP, SYNE3, SYNGR1, SYNGR2, SYNGR4, SYNJ1, SYNJ2BP, SYNRG, SYPL1, SYS1, SYVN1, SZRD1, SZT2,
TAB1, TAB2, TAB3, TACC1, TACC3, TACO1, TADA1, TADA2A, TADA3, TAF1, TAF10, TAF11, TAF12, TAF13, TAF15, TAF1C, TAF1D, TAF2, TAF3, TAF4, TAF4B, TAF5, TAF5L, TAF6, TAF7,
TAF8, TAF9, TAFAZZIN, TAGAP, TAGLN2, TAL1, TALDO1, TAMM41, TANGO2, TANGO6, TAOK1, TAOK2, TAOK3, TAP1, TAP2, TAPBP, TAPBPL, TAPT1, TARBP1, TARS1, TARS2, TARS3, TASL, TASOR, TASP1,
TATDN1, TATDN2, TATDN3, TAX1BP1, TAX1BP3, TBC1D1, TBC1D10A, TBC1D10B, TBC1D10C, TBC1D12, TBC1D13, TBC1D15, TBC1D16, TBC1D17, TBC1D20, TBC1D22A, TBC1D22B, TBC1D23, TBC1D25, TBC1D2B, TBC1D31, TBC1D5, TBC1D7, TBC1D8B, TBC1D9B,
TBCA, TBCB, TBCC, TBCCD1, TBCD, TBCE, TBCEL, TBCK, TBK1, TBKBP1, TBL1X, TBL1XR1, TBL2, TBL3, TBP, TBPL1, TBX15, TCEA1, TCEA2, TCEAL8, TCEAL9, TCEANC, TCEANC2, TCF12, TCF19,
TCF25, TCF3, TCF4, TCHP, TCIRG1, TCOF1, TCP1, TCP11L1, TCP11L2, TCTA, TCTN1, TCTN3, TDG, TDP1, TDP2, TDRD3, TDRD5, TDRD9, TDRP, TECPR2, TECR, TEDC1, TEDC2, TEFM, TELO2,
TEN1, TENT2, TENT4B, TENT5A, TENT5C, TEPSIN, TERC, TERF1, TERF2, TERF2IP, TESK1, TET2, TET3, TEX10, TEX14, TEX19, TEX2, TEX261, TEX264, TEX30, TEX9, TFAM, TFB1M, TFB2M, TFCP2,
TFDP2, TFEB, TFG, TFIP11, TFPT, TFRC, TGDS, TGFA, TGFB1, TGFBR1, TGFBRAP1, TGIF1, TGIF2, TGOLN2, TGS1, THADA, THAP1, THAP11, THAP12, THAP2, THAP3, THAP4, THAP6, THAP7, THBS3,
THCYTX, THEM6, THG1L, THOC1, THOC2, THOC3, THOC5, THOC6, THOC7, THRA, THRAP3, THTPA, THUMPD1, THUMPD2, THUMPD3, THYN1, TIA1, TIAL1, TICAM1, TIGD2, TIGD3, TIGD5, TIMCC, TIMELESS, TIMM10,
TIMM10B, TIMM13, TIMM17A, TIMM17B, TIMM21, TIMM22, TIMM23, TIMM29, TIMM44, TIMM50, TIMM8A, TIMM8B, TIMM9, TIMMDC1, TINF2, TIPARP, TIPIN, TIPRL, TIRAP, TJAP1, TK2, TKFC, TLCD3A, TLE1, TLE3,
TLE4, TLE5, TLK1, TLK2, TLN1, TLNRD1, TM2D1, TM2D2, TM2D3, TM7SF3, TM9SF1, TM9SF2, TM9SF3, TM9SF4, TMA16, TMA7, TMBIM1, TMBIM4, TMC6, TMC8, TMCC1, TMCC3, TMCO1, TMCO4, TMCO6,
TMED3, TMED4, TMED5, TMED7, TMED8, TMED9, TMEM101, TMEM102, TMEM106B, TMEM106C, TMEM107, TMEM109, TMEM116, TMEM120A, TMEM120B, TMEM126A, TMEM127, TMEM128, TMEM129, TMEM131, TMEM131L, TMEM134, TMEM135, TMEM138, TMEM140,
TMEM143, TMEM147, TMEM14C, TMEM160, TMEM161A, TMEM161B, TMEM164, TMEM165, TMEM167A, TMEM167B, TMEM168, TMEM170B, TMEM175, TMEM177, TMEM179B, TMEM18, TMEM183A, TMEM184B, TMEM184C, TMEM185A, TMEM185B, TMEM186, TMEM192, TMEM198, TMEM198B,
TMEM203, TMEM205, TMEM208, TMEM209, TMEM214, TMEM216, TMEM217, TMEM219, TMEM222, TMEM223, TMEM229B, TMEM230, TMEM234, TMEM237, TMEM238, TMEM240, TMEM242, TMEM243, TMEM245, TMEM250, TMEM253, TMEM256, TMEM258, TMEM260, TMEM263,
TMEM267, TMEM268, TMEM33, TMEM38B, TMEM39B, TMEM41A, TMEM41B, TMEM42, TMEM43, TMEM50A, TMEM50B, TMEM59, TMEM60, TMEM62, TMEM63A, TMEM63B, TMEM64, TMEM65, TMEM68, TMEM69, TMEM70, TMEM79, TMEM80, TMEM87A, TMEM87B,
TMEM88, TMEM94, TMEM97, TMEM9B, TMF1, TMPPE, TMSB10, TMTC3, TMTC4, TMUB2, TMX1, TMX2, TMX3, TMX4, TNFAIP1, TNFAIP2, TNFRSF10B, TNFRSF12A, TNFRSF1A, TNFSF9, TNIK, TNIP2, TNK2, TNKS, TNKS2,
TNNI3, TNPO1, TNPO2, TNPO3, TNRC6A, TNRC6B, TNRC6C, TOB1, TOB2, TOE1, TOGARAM1, TOLLIP, TOM1, TOM1L1, TOM1L2, TOMM22, TOMM34, TOMM40, TOMM40L, TOMM5, TOMM6, TOMM7, TOMM70, TONSL, TOP1,
TOP1MT, TOP2A, TOP2B, TOP3B, TOPBP1, TOR1A, TOR1AIP1, TOR1AIP2, TOR2A, TOR3A, TOR4A, TOX4, TP53BP1, TP53BP2, TP53I13, TP53RK, TPCN1, TPCN2, TPD52L2, TPGS1, TPGS2, TPI1, TPK1, TPMT, TPP2,
TPR, TPRA1, TPRG1L, TPRKB, TPRN, TPT1, TPX2, TRA2A, TRA2B, TRABD, TRADD, TRAF2, TRAF3, TRAF4, TRAF5, TRAF6, TRAF7, TRAFD1, TRAIP, TRAK2, TRAM1, TRAM2, TRAP1, TRAPPC1, TRAPPC10,
TRAPPC11, TRAPPC12, TRAPPC13, TRAPPC14, TRAPPC2, TRAPPC2L, TRAPPC3, TRAPPC4, TRAPPC5, TRAPPC6A, TRAPPC6B, TRAPPC8, TRAPPC9, TREML2, TRERF1, TREX1, TRIAP1, TRIB1, TRIB3, TRIM10, TRIM11, TRIM13, TRIM23, TRIM24, TRIM25,
TRIM3, TRIM32, TRIM33, TRIM37, TRIM39, TRIM41, TRIM44, TRIM46, TRIM56, TRIM58, TRIM59, TRIM6-TRIM34, TRIM65, TRIP10, TRIP11, TRIP12, TRIP13, TRIP4, TRIR, TRIT1, TRMO, TRMT1, TRMT10A, TRMT10C, TRMT11,
TRMT112, TRMT1L, TRMT2A, TRMT2B, TRMT44, TRMT5, TRMT6, TRMT61A, TRMT61B, TRMU, TRNAU1AP, TRNT1, TROAP, TRPC1, TRPC2, TRPC4AP, TRPM7, TRPT1, TRPV2, TRRAP, TRUB1, TRUB2, TSACC, TSC1, TSC2,
TSC22D2, TSC22D3, TSC22D4, TSEN15, TSEN2, TSEN34, TSEN54, TSFM, TSG101, TSGA10, TSHZ1, TSLIG1, TSLIG2, TSLIG3A, TSLIG3B, TSN, TSNAX, TSNAXIP1, TSPAN13, TSPAN14, TSPAN3, TSPAN31, TSPAN33, TSPAN4, TSPAN5,
TSPO, TSPO2, TSPYL1, TSPYL2, TSPYL3, TSR1, TSR2, TSR3, TSSC4, TSSK6, TST, TSTD2, TSTD3P, TTBK2, TTC1, TTC13, TTC14, TTC16, TTC17, TTC19, TTC21A, TTC23, TTC27, TTC28, TTC3,
TTC32, TTC33, TTC39A, TTC39B, TTC4, TTC5, TTC7A, TTC7B, TTC9C, TTF1, TTF2, TTI2, TTK, TTL, TTLL11, TTLL4, TTLL5, TTPAL, TTYH2, TTYH3, TUBA1B, TUBA1C, TUBB, TUBB2A, TUBB4B,
TUBD1, TUBE1, TUBG1, TUBGCP2, TUBGCP4, TUBGCP5, TUBGCP6, TUFM, TUG1, TULP3, TULP4, TUSC1, TUSC2, TUSC3, TUT1, TUT4, TUT7, TVP23B, TWF1, TWF2, TWNK, TWSG1, TXLNA, TXLNG, TXN,
TXN2, TXNDC11, TXNDC12, TXNDC15, TXNDC17, TXNDC5, TXNDC9, TXNIP, TXNL1, TXNL4A, TXNL4B, TXNRD2, TYK2, TYMS, TYRO3, TYSND1, TYW1, TYW2, TYW3, TYW5, U2AF1, U2AF1L4, U2AF2, U2SURP, UAP1,
UBA1, UBA2, UBA3, UBA5, UBA52, UBA6, UBAC1, UBAC2, UBALD1, UBALD2, UBAP1, UBAP2, UBAP2L, UBASH3A, UBASH3B, UBB, UBC, UBE2A, UBE2B, UBE2C, UBE2D1, UBE2D2, UBE2D3, UBE2E1, UBE2E3,
UBE2F, UBE2G1, UBE2I, UBE2J1, UBE2J2, UBE2K, UBE2L3, UBE2M, UBE2N, UBE2Q1, UBE2Q2, UBE2R2, UBE2S, UBE2T, UBE2V1, UBE2V2, UBE2W, UBE2Z, UBE3A, UBE3B, UBE3C, UBE3D, UBE4A, UBE4B, UBFD1,
UBIAD1, UBL3, UBL4A, UBL5, UBL7, UBLCP1, UBN1, UBN2, UBOX5, UBP1, UBQLN1, UBQLN2, UBQLN4, UBR1, UBR2, UBR3, UBR4, UBR5, UBR7, UBTD1, UBTD2, UBTF, UBXN1, UBXN2A, UBXN2B,
UBXN4, UBXN6, UBXN7, UBXN8, UCHL3, UCHL5, UCK1, UCKL1, UCP2, UFC1, UFD1, UFL1, UFM1, UFSP1, UFSP2, UGCG, UGDH, UGGT1, UGP2, UHMK1, UHRF2, UIMC1, ULK1, ULK2, ULK3,
UMPS, UNC119, UNC119B, UNC13D, UNC45A, UNC50, UNC5CL, UNG, UNK, UNKL, UPF2, UPF3A, UPF3B, UPRT, UQCC1, UQCC3, UQCC4, UQCC5, UQCC6, UQCR10, UQCR11, UQCRB, UQCRC1, UQCRC2, UQCRFS1,
UQCRH, UQCRQ, URB1, URB2, URGCP, URI1, UROD, UROS, USB1, USF1, USF2, USF3, USHBP1, USO1, USP1, USP11, USP12, USP15, USP16, USP19, USP20, USP21, USP22, USP24, USP25,
USP27X, USP3, USP30, USP31, USP32, USP34, USP38, USP39, USP4, USP40, USP42, USP45, USP46, USP47, USP48, USP49, USP5, USP53, USP6NL, USP8, USP9X, USPL1, UTP11, UTP14A, UTP14C,
UTP15, UTP18, UTP20, UTP23, UTP25, UTP3, UTP4, UTP6, UTY, UVRAG, UVSSA, UXS1, UXT, VAC14, VAMP1, VAMP2, VAMP3, VAMP5, VAMP8, VAPA, VARS2, VASH2, VAT1, VAV2, VBP1,
VCF1, VCL, VCP, VCPIP1, VCPKMT, VDAC1, VDAC2, VDAC3, VEGFB, VEZF1, VEZT, VHL, VILL, VIM, VIPAS39, VIRMA, VKORC1, VKORC1L1, VMA12, VMA21, VMA22, VMAC, VMP1, VOPP1, VPS11,
VPS13A, VPS13B, VPS13C, VPS16, VPS18, VPS25, VPS26B, VPS26C, VPS29, VPS33A, VPS33B, VPS35, VPS35L, VPS36, VPS37A, VPS37C, VPS39, VPS41, VPS45, VPS4A, VPS4B, VPS50, VPS51, VPS52, VPS53,
VPS54, VPS72, VPS8, VPS9D1, VRK1, VRK2, VRK3, VSIG10, VSTM5, VTA1, VTI1A, VTI1B, VWA8, WAC, WAPL, WARS1, WAS, WASF1, WASF2, WASHC1, WASHC3, WASHC4, WASHC5, WASL, WBP1,
WBP11, WBP1L, WBP2, WBP4, WDCP, WDFY1, WDFY2, WDFY3, WDFY4, WDHD1, WDPCP, WDR1, WDR11, WDR12, WDR13, WDR18, WDR20, WDR25, WDR26, WDR27, WDR3, WDR33, WDR36, WDR37, WDR38,
WDR4, WDR41, WDR43, WDR44, WDR45, WDR46, WDR47, WDR48, WDR5, WDR53, WDR55, WDR59, WDR5B, WDR6, WDR62, WDR7, WDR70, WDR73, WDR74, WDR75, WDR76, WDR77, WDR83, WDR89, WDR90,
WDR91, WDR93, WDSUB1, WDTC1, WEE1, WHAMM, WHR1, WIPF1, WIPF2, WIPI2, WIZ, WNK1, WNK4, WRAP53, WRAP73, WRN, WRNIP1, WSB1, WSB2, WTAP, WWC2, WWP1, WWP2, XAB2, XIAP,
XK, XKR5, XPA, XPC, XPNPEP3, XPO1, XPO4, XPO5, XPO6, XPO7, XPOT, XPR1, XRCC1, XRCC2, XRCC3, XRCC4, XRCC5, XRCC6, XRN1, XRN2, XRRA1, XTBD1, XXYLT1, XYLB, XYLT1,
XYLT2, YAE1, YAF2, YARS1, YARS2, YBEY, YBX1, YDJC, YEATS2, YEATS4, YIF1A, YIF1B, YIPF2, YIPF3, YIPF4, YIPF5, YIPF6, YJU2, YJU2B, YKT6, YLPM1, YME1L1, YOD1, YPEL5, YRDC,
YTHDC1, YTHDC2, YTHDF1, YTHDF2, YTHDF3, YWHAE, YWHAH, YWHAQ, YY1, ZBED4, ZBED6, ZBTB1, ZBTB11, ZBTB12, ZBTB14, ZBTB17, ZBTB18, ZBTB2, ZBTB21, ZBTB22, ZBTB24, ZBTB25, ZBTB26, ZBTB33, ZBTB34,
ZBTB37, ZBTB39, ZBTB4, ZBTB40, ZBTB41, ZBTB43, ZBTB44, ZBTB45, ZBTB48, ZBTB49, ZBTB5, ZBTB6, ZBTB7A, ZBTB7B, ZBTB8A, ZBTB9, ZC2HC1A, ZC3H10, ZC3H12A, ZC3H12C, ZC3H13, ZC3H14, ZC3H15, ZC3H18, ZC3H3,
ZC3H4, ZC3H6, ZC3H7B, ZC3H8, ZC3HAV1, ZC3HAV1L, ZC3HC1, ZCCHC10, ZCCHC17, ZCCHC2, ZCCHC24, ZCCHC3, ZCCHC7, ZCCHC8, ZCCHC9, ZCRB1, ZDHHC1, ZDHHC12, ZDHHC13, ZDHHC14, ZDHHC16, ZDHHC17, ZDHHC18, ZDHHC2, ZDHHC20,
ZDHHC21, ZDHHC23, ZDHHC24, ZDHHC3, ZDHHC4, ZDHHC5, ZDHHC6, ZDHHC7, ZDHHC8, ZDHHC9, ZEB1, ZEB2, ZER1, ZFAND1, ZFAND2A, ZFAND3, ZFAND4, ZFAND5, ZFAND6, ZFAT, ZFC3H1, ZFHX2, ZFP1, ZFP3, ZFP30,
ZFP36, ZFP36L1, ZFP36L2, ZFP41, ZFP62, ZFP64, ZFP90, ZFP91, ZFPL1, ZFPM1, ZFR, ZFR2, ZFTA, ZFX, ZFYVE1, ZFYVE16, ZFYVE19, ZFYVE21, ZFYVE26, ZFYVE27, ZGPAT, ZGRF1, ZHX3, ZIC5, ZKSCAN3,
ZKSCAN5, ZKSCAN7, ZKSCAN8, ZMAT1, ZMAT2, ZMAT3, ZMAT5, ZMIZ1, ZMIZ2, ZMPSTE24, ZMYM1, ZMYM2, ZMYM3, ZMYM4, ZMYM5, ZMYND11, ZMYND12, ZMYND19, ZMYND8, ZNF106, ZNF12, ZNF142, ZNF143, ZNF146, ZNF148,
ZNF169, ZNF175, ZNF18, ZNF180, ZNF182, ZNF189, ZNF2, ZNF202, ZNF207, ZNF208, ZNF212, ZNF213, ZNF217, ZNF219, ZNF235, ZNF236, ZNF239, ZNF24, ZNF248, ZNF250, ZNF251, ZNF260, ZNF263, ZNF266, ZNF267,
ZNF274, ZNF275, ZNF276, ZNF280B, ZNF280C, ZNF280D, ZNF281, ZNF282, ZNF292, ZNF296, ZNF3, ZNF316, ZNF317, ZNF318, ZNF319, ZNF32, ZNF322, ZNF324, ZNF326, ZNF329, ZNF335, ZNF341, ZNF346, ZNF354C, ZNF358,
ZNF362, ZNF382, ZNF384, ZNF385A, ZNF394, ZNF395, ZNF397, ZNF398, ZNF407, ZNF408, ZNF410, ZNF414, ZNF426, ZNF428, ZNF436, ZNF438, ZNF442, ZNF443, ZNF444, ZNF446, ZNF451, ZNF473, ZNF48, ZNF496, ZNF507,
ZNF511, ZNF512, ZNF512B, ZNF519, ZNF524, ZNF526, ZNF560, ZNF565, ZNF566, ZNF569, ZNF580, ZNF592, ZNF593, ZNF606, ZNF609, ZNF613, ZNF622, ZNF623, ZNF628, ZNF629, ZNF638, ZNF639, ZNF644, ZNF646, ZNF652,
ZNF653, ZNF655, ZNF664, ZNF665, ZNF667, ZNF669, ZNF672, ZNF687, ZNF688, ZNF689, ZNF691, ZNF692, ZNF7, ZNF703, ZNF706, ZNF707, ZNF717, ZNF729, ZNF746, ZNF76, ZNF768, ZNF770, ZNF771, ZNF777, ZNF780A,
ZNF780B, ZNF787, ZNF800, ZNF821, ZNF830, ZNF839, ZNF865, ZNF878, ZNF91, ZNFX1, ZNG1A, ZNHIT1, ZNHIT2, ZNHIT3, ZNHIT6, ZNRD2, ZNRF1, ZNRF2, ZNRF3, ZPBP, ZPR1, ZRANB1, ZRANB2, ZRANB3, ZRSR2,
ZRSR2P1, ZSCAN12, ZSCAN21, ZSCAN22, ZSCAN25, ZSCAN26, ZSCAN29, ZSWIM1, ZSWIM3, ZSWIM6, ZSWIM7, ZSWIM8, ZSWIM9, ZUP1, ZW10, ZWILCH, ZWINT, ZXDC, ZYG11B, ZYX, ZZEF1, ZZZ3
